TBC1D16 (Homo sapiens): relations recorded in MSigDB transcription factor motif sets

TBC1D16 has its expression controlled by CEBPA; LEF1; MIF; RFX1.